Organism: Danio rerio
Source: Alliance of Genome Resources curated wild-type expression
Aspect: zebrafish anatomy

Genes expressed here (50):
- dlx2a (distal-less homeobox 2a): (Adult, RNA in situ) PMID:32497078
- anos1b (anosmin 1b): (Adult, RNA in situ) PMID:22472058
- ghrh (growth hormone releasing hormone): (Adult, RNA in situ) PMID:31471710
- trh (thyrotropin-releasing hormone): (Adult, RNA in situ) PMID:31471710
- septin8b (septin 8b): (Adult, RNA in situ) PMID:28414113
- htr1d (5-hydroxytryptamine receptor 1D): (Adult, RNA in situ) PMID:18839395
- th (tyrosine hydroxylase): (Adult, RNA in situ) PMID:20123022; (Juvenile:Days 30-44, immunohistochemistry) PMID:20017209; 1 more
- cadm1b (cell adhesion molecule 1b): (Adult, RNA in situ) PMID:18095341
- mir219.1: (Adult, RNA in situ) PMID:17711588
- mtnr1ba (melatonin receptor type 1Ba): (Adult, RNA in situ) PMID:19966231
- avp (arginine vasopressin): (Adult, immunohistochemistry) PMID:24127437; (Adult, RNA in situ) PMID:31471710
- znf536 (zinc finger protein 536): (Adult, RNA in situ) PMID:38331943
- anos1a (anosmin 1a): (Adult, RNA in situ) PMID:22472058
- septin8a (septin 8a): (Adult, RNA in situ) PMID:28414113
- cadm1a (cell adhesion molecule 1a): (Adult, RNA in situ) PMID:18095341
- slc6a3 (solute carrier family 6 member 3): (Juvenile:Days 30-44, RNA in situ) PMID:20017209
- septin5b (septin 5b): (Adult, RNA in situ) PMID:28261064
- bpifcl (BPI fold containing family C, like): (Adult, RNA in situ) PMID:28801581; (Juvenile:Days 45-89, RNA in situ) PMID:28801581
- dlx5a (distal-less homeobox 5a): (Adult, RNA in situ) PMID:32497078
- id2a (inhibitor of DNA binding 2a): (Adult, RNA in situ) PMID:26107416
- cadm4 (cell adhesion molecule 4): (Adult, RNA in situ) PMID:18095341
- ddc (dopa decarboxylase): (Juvenile:Days 30-44, RNA in situ) PMID:20017209
- fosab (Fos proto-oncogene, AP-1 transcription factor subunit b): (Adult, RNA in situ) PMID:40858777
- fbrsl1 (fibrosin like 1): (Juvenile:Days 30-44, RNA in situ) PMID:28626003
- zbtb18 (zinc finger and BTB domain containing 18): (Adult, RNA in situ) PMID:26107416
- cyp19a1b (cytochrome P450 family 19 subfamily A member 1b): (Juvenile:Days 30-44, immunohistochemistry) PMID:17937394; (Adult, immunohistochemistry) PMID:17206614; 3 more
- mir92b (microRNA 92b): (Larval:Day 5, RNA in situ) PMID:17711588
- id3 (inhibitor of DNA binding 3): (Adult, RNA in situ) PMID:26107416
- otpa (orthopedia homeobox a): (Adult, immunohistochemistry) PMID:24127437
- gad1b (glutamate decarboxylase 1b): (Adult, RNA in situ) PMID:19673006
- id1 (inhibitor of DNA binding 1, HLH protein): (Adult, RNA in situ) PMID:26107416
- hrh3 (histamine receptor H3): (Adult, RNA in situ) PMID:32743878
- adcyap1a (adenylate cyclase activating polypeptide 1a): (Adult, immunohistochemistry) PMID:19235874
- spred2b (sprouty related EVH1 domain containing 2b): (Adult, RNA in situ) PMID:27427471
- id4 (inhibitor of DNA binding 4): (Adult, RNA in situ) PMID:26107416
- th2 (tyrosine hydroxylase 2): (Juvenile:Days 30-44, RNA in situ) PMID:20017209; (Adult, RNA in situ) PMID:20123022
- gdnfa (glial cell derived neurotrophic factor a): (Adult, immunohistochemistry) PMID:18072082
- ucn1 (urocortin 1): (Adult, RNA in situ) PMID:17436299
- cadm3 (cell adhesion molecule 3): (Adult, RNA in situ) PMID:18095341
- hcrt (hypocretin neuropeptide precursor): (Adult, RNA in situ) PMID:19966231
- oxt (oxytocin): (Adult, immunohistochemistry) PMID:24127437
- kiss1ra (KISS1 receptor a): (Adult, immunohistochemistry) PMID:31471710
- smim20 (small integral membrane protein 20): (Adult, RNA in situ) PMID:33385537
- crhb (corticotropin releasing hormone b): (Adult, RNA in situ) PMID:31471710; (Adult, RNA in situ) PMID:17436299
- dre-mir-221 (microRNA 221): (Adult, RNA in situ) PMID:17711588
- dre-let-7h (microRNA let7h): (Adult, RNA in situ) PMID:17711588
- septin5a (septin 5a): (Adult, RNA in situ) PMID:28261064
- cadm2a (cell adhesion molecule 2a): (Adult, RNA in situ) PMID:18095341
- gad2 (glutamate decarboxylase 2): (Adult, RNA in situ) PMID:32497078
- septin3 (septin 3): (Adult, RNA in situ) PMID:28261064

Structure: caudal parvocellular preoptic nucleus
Diencephalic nucleus that is part of the preoptic area and is the posterior continuation of the rostral parvocellular preoptic nucleus. From Neuroanatomy of the Zebrafish Brain.
Identifier: ZFA:0000630
Synonyms: caudal parvocellular preoptic nuclei; posterior parvocellular preoptic nucleus
Parent terms: is a parvocellular preoptic nucleus; part of preoptic area
